# HSF1 (heat shock transcription factor 1)

Organism: Homo sapiens
Source: ChEA3 tissue library, lymphatic
Content: genes co-expressed with the factor in samples of this tissue

Co-expressed genes (300):
ADAT3, BTBD2, VARS1, ZNF865, ZNF598, SETD1A, DNAJB2, MYPOP, FBXL6, SCAF1, CLCN7, MAP2K2, ZNF787, SIN3B, POLRMT, TMEM259, ASPSCR1, CLUH, NSMF, ARHGDIA, NCLN, PPP6R2, DHX37, TMEM86B, TRAPPC14,
SYMPK, DUS1L, CC2D1A, RFNG, DRD4, SCRIB, ZNF579, IDUA, WIZ, PELP1, ENTR1, RPS6KA4, RP11-274B21.3, ATAD3B, ATP13A1, ABHD16B, REXO1, FBRSL1, MIDN, MAP3K10, ZNF444, MINK1, UBALD1, SLC38A10, ZFTRAF1,
IRAK1, RXRB, ZFYVE19, ZDHHC8, MED25, ABCB8, C8orf82, PRR22, AKAP8L, HDAC10, C1QTNF12, SHARPIN, TNPO2, DDX51, SCAMP4, CAPN15, PNPLA2, HPCAL1, MEN1, TSC22D4, ANAPC2, ATXN7L3, KIFC2, TELO2, PTGES2,
AKT2, FHIP2B, BOP1, GGT7, PARP10, GTPBP2, BAG6, FAM89B, ARFGAP1, SLC25A28, PPDPF, CACTIN, RBCK1, HGH1, TMUB1, GLI4, EPN1, KMT2B, PIGQ, FBRS, PLEKHM2, D2HGDH, PCED1A, SNAPC4, RP4-669L17.8,
DOHH, VAC14, FBXW4, PRKCSH, RP11-274B21.4, RNF126, SH2B1, CSNK1D, BICRA, DCAF15, VWA7, PUS1, SNRNP70, INF2, FBXO46, SELENOO, TMEM203, FLYWCH1, SDF4, TMEM129, MOGS, PPP2R5B, RPUSD1, PHRF1, TAF1C,
RING1, TPCN1, RELB, RAB11FIP3, MTA1, KAT2A, EMC10, FASTK, DLST, ANTKMT, PCBP4, NPIPA1, NPLOC4, MFSD12, PCNX3, FAM193B, WDR59, CSNK1G2, ABHD12, STK11, ABHD17A, SLC2A4RG, TMEM214, RUSF1, ZNF513,
RP11-347C12.12, IGSF8, INO80E, LMF2, VPS9D1, CSNK1E, MAPK8IP3, DMWD, LMF1, UPF1, PPIF, AGAP6, PPP1R16A, OGFR, GBA2, CEP131, GSK3A, PILRB, TNK2, TPGS1, TAF6L, LRCH4, DOT1L, VPS4A, DGAT1,
TMEM175, RRP12, SHFL, LCAT, WASH7P, MLLT1, STX1B, TAF10, DEXI, PAK4, ARHGAP39, MRPL41, MBD3, PTOV1, BCL9L, CEBPB, FAM229A, ADAMTS13, CYBA, MAF1, FPGS, CPSF1, FAM50A, R3HDM4, UNK,
FAM3A, CLPTM1, SRM, SLC25A42, NCOR2, RANBP10, MROH6, NPEPL1, CTBP1, POFUT2, CPTP, TOLLIP, GRINA, FAM174C, CTDNEP1, NAGLU, PARP3, TYMP, FIZ1, DHX34, U2AF2, PTDSS2, BRI3, VAV2, EIF2B5,
NELFB, MROH1, SPATA25, QTRT1, TRMT1, PRSS36, ZNF512B, RABL6, ZFAND3, TAFAZZIN, GNPTG, GNB2, BCL3, RP11-261C10.7, FBXO31, MAP3K11, PEX6, REPIN1, SLC66A2, GIGYF1, PRR12, MIB2, BAX, INTS15, PGAP6,
DPP7, INTS11, MRPL4, PNKP, SGSM2, PITPNM1, PABPC1L, SREBF1, PRR14, STX5, ZNF628, RSAD1, NFKB2, FOXP4, FAAP20, CNOT3, C1orf122, PHF1, B4GALT7, LRP5L, CCDC106, TNIP2, TMPRSS9, CROCC, INAFM1,
KLF16, TRAP1, AMDHD2, PRRC2A, CPSF4, DVL1, ATP5F1D, KHSRP, CTB-50L17.10, B3GAT3, SLC25A22, UCN, ALDH16A1, ZNF580, INPPL1, SKIC2, AP5Z1, SOX12, TEPSIN, WBP2, SLC17A9, ZNF837, TMEM198, TSC2, ENDOG
